# Septin complex

Organism: Homo sapiens
Source: Enrichr library Jensen COMPARTMENTS
Set type: proteins located in a subcellular compartment
Resource: http://compartments.jensenlab.org/

Genes (154):
SYP, HPGDS, ALDH1A3, HSA-MIR-30A-5P, SPG11, ORC6, MID2, GRIK4, SH3GLB2, CDK1, GP1BB, UBA2, NCK2, UBE2L6, SOCS7, OTUB1, SEPTIN12, ORMDL3, ROMO1, KMT2A, GRAP2, UBE2I, SUMO1, UBE2E2, AMPH,
SEPTIN6, SEPTIN10, HSP90AA1, SEPTIN11, CDC42, ASPA, SLC1A3, PLEK, DNM1L, ANLN, STIM1, PIAS2, SEPTIN5, SGIP1, HPCAL1, CDC42EP2, CHN1, FBXW7, SH3GL1, SEPTIN3, SH3KBP1, SSPN, CT45A2, FOXI1, ACIN1,
TUBA1B, CDC42EP4, ARHGEF18, DCPS, CDC42EP3, TNK2, WDPCP, STIMATE, CT45A3, WDR77, RTKN, CDC42EP5, GTPBP4, FMN1, NMUR2, ORAI1, TUBA1C, SENP6, CRACR2A, NSMCE2, EXOC2, HSA-MIR-140-5P, SFTPA2, PHACTR1, SLC12A7,
RACGAP1, NCK1, TRK-CTT2, SNAP25, SOCS4, SEPTIN4, MLLT3, SEPTIN2, UBE2K, UBE2S, NIM1K, SENP3, ZNF470, SCCPDH, CDC14A, CDK5R1, SARAF, PADI3, PSTPIP2, PRCC, SAE1, ZC3H7B, PYDC1, TPM4, CENPE,
TLX1NB, SEPTIN7, MAP4, PTPA, KCTD12, TEX14, CDK5, PSMB2, SNW1, AFF1, KIF23, RASGRF1, CDC42EP1, CAPZB, CNMD, DPYSL5, EPN2, H1-8, MAPK6, SEPTIN8, STXBP1, SLC26A8, KIF14, LRSAM1, DNAJB13,
SLC36A3, MAP3K4, HLA-DMA, STX1A, SNCAIP, SEPTIN9, STX4, EXOC1, BTAF1, MLLT6, ARPC1A, LIMA1, GIMAP2, ILF2, MLLT11, PSTPIP1, RAN, PIAS3, SEPTIN14, MARK1, OSBP, MLLT10, CALCOCO2, KIDINS220, ITPR1,
AFF3, SORBS1, SMCO4, PRKN
